Organism: Mus musculus
Source: Mouse Genome Informatics, Mammalian Phenotype annotations of single-gene genotypes

Genes whose perturbation gives this phenotype (14):
- Vegfa (vascular endothelial growth factor A): Vegfa<tm2Pec>/Vegfa<tm2Pec> PMID:11381259
- Slc6a3 (solute carrier family 6 (neurotransmitter transporter, dopamine), member 3): Slc6a3<tm2Mca>/Slc6a3<tm2Mca> PMID:15710042
- Lsamp (limbic system-associated membrane protein): Lsamp<tm1Jinn>/Lsamp<tm1Jinn> PMID:20888367
- Grid2 (glutamate receptor, ionotropic, delta 2): Grid2<Lc>/Grid2<+> PMID:9661982
- Nmb (neuromedin B): Nmb<tm1Zfc>/Nmb<tm1Zfc> PMID:29133874
- Zswim6 (zinc finger SWIM-type containing 6): Zswim6<tm1.2Itl>/Zswim6<tm1.2Itl> PMID:28433741
- Mag (myelin-associated glycoprotein): Mag<tm1Rod>/Mag<tm1Rod> PMID:7516497
- Gria2 (glutamate receptor, ionotropic, AMPA2 (alpha 2)): Gria2<tm1Rsp>/Gria2<+> PMID:7502080
- Cplx2 (complexin 2): Cplx2<tm1Bros>/Cplx2<tm1Bros> PMID:12915444
- Hoxb8 (homeobox B8): Hoxb8<tm1.1Mrc>/Hoxb8<tm1.1Mrc> PMID:20510925
- Nrep (neuronal regeneration related protein): Nrep<tm1Wcw>/Nrep<tm1Wcw> PMID:18616608
- Maoa (monoamine oxidase A): Maoa<Tg(H2-K1-Ifnb1)8Seif>/Y PMID:7792602; Maoa<Tg(H2-K1-Ifnb1)8Seif>/? PMID:7792602
- En2 (engrailed 2): En2<tm1Alj>/En2<tm1Alj> PMID:16935268
- Grp (gastrin releasing peptide): Grp<tm1Jfb>/Grp<tm1Jfb> PMID:29133874

Further genes annotated to more specific terms (129):
Arid5b, Pianp, Ccdc141, Sftpc, Nox3, Hmox1, L1cam, cir, Vrk3, Grn, Bex3, Mapt, Selenop, Ckmt1, Gpr88, Cyp19a1, Arhgap44, Noa, Dlg4, Gigyf1, Tcf4, Adnp, Pogz, Pcdha, Grin1,
Mecp2, Crhr2, Itpr3, Zfp462, Atp2b1, Nos1, Qki, Otc, Ube3b, Col17a1, Shank2, Kif3b, Slc6a8, exf, Tafa3, Nfkbiz, Shank3, Jakmip1, Cdh23, Chst8, Dlgap1, Atp1a2, Usf1, Dvl1, Eif4ebp2,
Mir592, Adcy3, Hdac4, Slc9a1, Nexmif, Plppr5, Ank2, Ndufs4, Dlgap3, Kmt2d, Pth2r, Csmd3, Slitrk5, Gabra1, Cckbr, ckr, Prrt2, Syn2, H2-K1, Frmd5, Epg5, Nat8l, Brinp1, Lmna, Bhlhe22,
Htr2c, Grhl3, Eid1, Rad23b, Ddo, Mbd5, Foxo6, Dlgap4, Prdm8, Tbr1, Bdnf, Slc9a9, Gtf2ird1, Ctsl, Ndn, Elfn2, Tmem160, Drgx, Hmga2, Chrna4, Cntnap4, Htt, Oxt, Tmem79, Discn,
Ppt1, Drd3, Nrxn1, Cntnap2, Adcyap1, Crebbp, Scn1a, Slc6a5, Fmr1, Nbea, Pak2, Neurod2, Arhgap32, Arid1b, Atp2b4, Elp1, Lrrk2, Gprasp2, Syne1, Prex1, Hprt1, Pstpip2, Espn, Tnf, Chd8,
Nmur2, Cacna1c, Elp2, Taok1

Phenotype: abnormal grooming behavior
defects in the standard of behavior of cleaning and/or keeping outward appearance tidy (self, mate or offspring)
Identifier: MP:0001440
Synonyms: abnormal grooming; abnormal grooming behaviour
Parent terms: is a abnormal behavior
Child terms with annotated genes: excessive scratching (16); increased grooming behavior (78); decreased grooming behavior (29); poor grooming (10); abnormal barbering behavior (3); abnormal allogrooming behavior (5)
